SLC39A7 (Homo sapiens): relations recorded in curated interaction databases

SLC39A7 interacts with AGRN (BioGRID) [PMID 29872149]; AIP (BioGRID) [PMID 33961781]; AKAP1 (BioGRID) [PMID 34079125]; APEX1 (BioGRID) [PMID 28986522]; APP (IntAct) [PMID 30664241]; AQP6 (IntAct/BioGRID) [PMID 32296183]; ARL15 (BioGRID) [PMID 33961781]; B3GALT4 (BioGRID) [PMID 33961781]; B4GALT7 (BioGRID) [PMID 33961781]; BACH1 (BioGRID) [PMID 33961781]; BCAP31 (BioGRID) [PMID 34079125]; BIK (IntAct/BioGRID) [PMID 32296183]; BMI1 (BioGRID) [PMID 24457600]; BRD1 (BioGRID) [PMID 31753913]; BTRC (BioGRID) [PMID 36199071]; CD40 (IntAct/BioGRID) [PMID 17353931]; CD70 (BioGRID) [PMID 33961781]; CDC42 (BioGRID) [PMID 31871319]; CFH (BioGRID) [PMID 34943047]; CHST8 (BioGRID) [PMID 33961781]; CIT (BioGRID) [PMID 31586073]; CLCA4 (BioGRID) [PMID 32296183]; CNTRL (IntAct/BioGRID) [PMID 26638075]; CRCT1 (IntAct/BioGRID) [PMID 32296183]; CSNK2A1 (IntAct) [PMID 22317921].
SLC39A7 interacts with DNM3 (BioGRID) [PMID 33961781]; DOT1L (BioGRID) [PMID 35850772]; DSCC1 (BioGRID) [PMID 33961781]; EGFR (IntAct/BioGRID) [PMID 28065597, 35384245]; EGLN3 (BioGRID) [PMID 26972000]; ELK1 (IntAct/BioGRID) [PMID 31980649]; EPHA5 (IntAct/BioGRID) [PMID 35384245]; EPHA7 (IntAct/BioGRID) [PMID 35384245]; EPHB2 (IntAct/BioGRID) [PMID 35384245]; ERBB2 (IntAct/BioGRID) [PMID 24189400, 35384245]; ERCC6 (BioGRID) [PMID 31722399]; ESR2 (BioGRID) [PMID 29509190]; ESRRB (BioGRID) [PMID 24189400]; FAM174A (BioGRID) [PMID 33961781]; FAM20B (BioGRID) [PMID 33961781]; FBN1 (BioGRID) [PMID 33961781]; GABRA1 (BioGRID) [PMID 36030824]; GJA8 (IntAct/BioGRID) [PMID 32296183]; GRN (BioGRID) [PMID 33961781]; GXYLT1 (BioGRID) [PMID 33961781]; HDAC1 (IntAct/BioGRID) [PMID 31980649]; HMMR (BioGRID) [PMID 33961781]; HNF4A (BIND) [PMID 14988562]; HNRNPH1 (BioGRID) [PMID 26760575]; IGFL3 (BioGRID) [PMID 33961781].
SLC39A7 interacts with KCNF1 (IntAct/BioGRID) [PMID 32296183]; KCTD18 (BioGRID) [PMID 33961781]; KIF14 (BioGRID) [PMID 31586073]; KIF23 (BioGRID) [PMID 31586073]; KRTAP1-3 (IntAct/BioGRID) [PMID 32296183]; KRTAP5-7 (IntAct/BioGRID) [PMID 32296183]; KRTAP9-2 (IntAct/BioGRID) [PMID 32296183]; LCE1A (IntAct/BioGRID) [PMID 32296183]; LCE1C (IntAct/BioGRID) [PMID 32296183]; LCE1F (IntAct/BioGRID) [PMID 32296183]; LCE2C (IntAct/BioGRID) [PMID 32296183]; LCE2D (IntAct/BioGRID) [PMID 32296183]; LCE4A (IntAct/BioGRID) [PMID 32296183]; LCE5A (IntAct/BioGRID) [PMID 32296183]; LCLAT1 (BioGRID) [PMID 33961781]; LDLR (BioGRID) [PMID 33961781]; LELP1 (IntAct/BioGRID) [PMID 32296183]; LTBP4 (BioGRID) [PMID 33961781]; MAD2L1 (IntAct/BioGRID) [PMID 26496610]; MAP2K7 (BioGRID) [PMID 33961781]; MAX (BIND) [PMID 12808131]; MBOAT1 (IntAct/BioGRID) [PMID 26496610]; MCM3 (BioGRID) [PMID 33961781]; MEN1 (BioGRID) [PMID 35850772]; METTL14 (BioGRID) [PMID 36597993].
SLC39A7 interacts with MIA2 (BioGRID) [PMID 33961781]; MIA3 (BioGRID) [PMID 33961781]; MOB4 (BioGRID) [PMID 37536630]; MYC (BIND) [PMID 12808131]; NTRK1 (IntAct/BioGRID) [PMID 35384245]; NTRK3 (IntAct/BioGRID) [PMID 35384245]; NUDT9 (BioGRID) [PMID 33961781]; P2RY6 (IntAct/BioGRID) [PMID 30833792]; PAK1 (IntAct/BioGRID) [PMID 31980649]; PKN1 (BioGRID) [PMID 33961781]; POMK (IntAct/BioGRID) [PMID 32707033]; PPP2R5D (BioGRID) [PMID 33961781]; PRKN (BioGRID) [PMID 35256949]; PTPN9 (BioGRID) [PMID 27432908]; PTPRN (BioGRID) [PMID 27432908]; RAB5C (BioGRID) [PMID 34079125]; RAC1 (BioGRID) [PMID 31871319]; RAC2 (BioGRID) [PMID 31871319]; RAF1 (BioGRID) [PMID 36244648]; RGS17 (IntAct/BioGRID) [PMID 32296183]; RGS19 (BioGRID) [PMID 33961781]; RGS20 (IntAct/BioGRID) [PMID 17353931]; RHOA (BioGRID) [PMID 31871319]; RHOC (BioGRID) [PMID 31871319]; RHOD (BioGRID) [PMID 31871319].
SLC39A7 interacts with RHOF (BioGRID) [PMID 31871319]; RHOH (BioGRID) [PMID 31871319]; RHOJ (BioGRID) [PMID 31871319]; RND2 (BioGRID) [PMID 31871319]; RNF4 (BioGRID) [PMID 29180619]; ROCK2 (BioGRID) [PMID 33961781]; ROR2 (IntAct/BioGRID) [PMID 35384245]; RPN1 (BioGRID) [PMID 34079125]; RPS6 (IntAct/BioGRID) [PMID 29568061]; RSPO2 (IntAct/BioGRID) [PMID 32296183]; SASS6 (BioGRID) [PMID 33961781]; SEC61B (BioGRID) [PMID 32788342]; SEMG1 (BioGRID) [PMID 33961781]; SHISAL1 (IntAct/BioGRID) [PMID 32296183]; SLC15A3 (IntAct/BioGRID) [PMID 30833792]; SLC34A2 (IntAct/BioGRID) [PMID 32296183]; SMCP (IntAct/BioGRID) [PMID 32296183]; SP100 (BioGRID) [PMID 31753913]; SPRING1 (BioGRID) [PMID 33961781]; SPRY3 (IntAct/BioGRID) [PMID 32296183]; STXBP1 (BioGRID) [PMID 33961781]; STXBP2 (BioGRID) [PMID 33961781]; STYK1 (IntAct/BioGRID) [PMID 35384245]; SUZ12 (BioGRID) [PMID 24457600]; TAF1 (BIND) [PMID 12808131].
SLC39A7 interacts with TCTN1 (IntAct/BioGRID) [PMID 26638075]; TCTN2 (IntAct/BioGRID) [PMID 26638075]; TCTN3 (IntAct/BioGRID) [PMID 26638075]; TGFB1 (BioGRID) [PMID 33961781]; TGOLN2 (BioGRID) [PMID 35696571]; TMEM14B (IntAct/BioGRID) [PMID 32296183]; TMEM216 (IntAct/BioGRID) [PMID 26638075]; TNFRSF10D (IntAct/BioGRID) [PMID 32296183]; TOLLIP (BioGRID) [PMID 33545068]; TPTE (IntAct/BioGRID) [PMID 28330616]; TRIM31 (BioGRID) [PMID 34650049]; TRIM67 (BioGRID) [PMID 36215168]; TYRO3 (IntAct/BioGRID) [PMID 35384245]; UNC93A (IntAct/BioGRID) [PMID 32296183]; USP49 (IntAct/BioGRID) [PMID 19615732]; VAPA (BioGRID) [PMID 34079125]; WFDC12 (IntAct/BioGRID) [PMID 32296183]; YY1 (IntAct/BioGRID) [PMID 21988832]; ZMIZ2 (IntAct/BioGRID) [PMID 30021884]; ZNF507 (BioGRID) [PMID 33961781]; ZNF703 (BioGRID) [PMID 33961781]; ZRANB1 (BioGRID) [PMID 35944360].